Organism: Candidozyma auris
Source: Gene Ontology annotations
Aspect: molecular function
Further genes annotated only to more specific terms: 859
Evidence codes: IEA electronic annotation

Genes annotated directly: enables, IEA (19):
B9J08_001296 B9J08_001887 B9J08_002310 B9J08_003059 B9J08_003531 B9J08_004006 B9J08_004046 B9J08_005122 CJI97_000998 CJI97_001309 CJI97_001964 CJI97_002286 CJI97_003131 CJI97_003386 CJI97_003978 CJI97_004017 CJI97_004736 CJI97_004865 CJI97_005206

GO term: transferase activity
Catalysis of the transfer of a group, e.g. a methyl group, glycosyl group, acyl group, phosphorus-containing, or other groups, from one compound (generally regarded as the donor) to another compound (generally regarded as the acceptor). Transferase is the systematic name for any enzyme of EC class 2.
Identifier: GO:0016740
Parent terms: is a catalytic activity
Child terms with annotated genes: transferase activity, transferring one-carbon groups (112); transketolase or transaldolase activity (4); acyltransferase activity (169); glycosyltransferase activity (109); transferase activity, transferring alkyl or aryl (other than methyl) groups (37); transferase activity, transferring nitrogenous groups (20); transferase activity, transferring phosphorus-containing groups (406); transferase activity, transferring sulphur-containing groups (7); glucanosyltransferase activity (1)
